Organism: Homo sapiens
Source: Harmonizome dataset Allen Brain Atlas Prenatal Human Brain Tissue Gene Expression Profiles
Set type: tissue
Association: gene-tissue associations by differential expression of gene across tissues
Measurement: gene expression by microarray

High expression (1641):
PSMB1 SNRPG PELI2 TMSB15A RAB8B RPS27L ATP1A1-AS1 CBR3 TEFM RPL22L1 TICAM2 TMSB15B MEGF10 NUS1 TRIM5 GINS1 CNIH4 DDX50 RPA3 CCT8 FGFR3 NMD3 ENY2 DCLRE1A CCNY
SAXO6 SP3 VSIG10 ZNF267 MRPL47 REXO2 SPR MPDU1 N4BP2L1 MSH2 LYSET TOMM5 KCNJ10 CKLF FAM9B PTAR1 NAPEPLD C3orf38 MTERF3 POT1 CDK2 ZMAT3 RPL39L TMED7 TRIP11
TCIM AGO3 PPP1CC ABCF1 LSM3 LRRC1 HSPA14 MRPL22 ADH5 LRRC19 MRPL50 ABCB11 GSTO2 AP5M1 SGK3 E2F6 MRPL13 UGDH STAG2 SGCE PRPS1 HSPE1P7 PRIMPOL TIMM10B SLC15A2
FAS NDUFA6 WDR62 CDO1 DTD2 HIBCH DENND11 THBS2 RPAP2 SF3B6 GCFC2 MAP2K6 RBM7 MRPS18C NEDD4 CD58 PRTFDC1 ANAPC10 TPRKB RAD51C SDHD HELQ KDM3A PGM2 DERL2
HSPE1 CRIPT LOC728673 FGGY LOC124685 TXNRD3 GEMIN6 PIGV SUZ12 CABCOCO1 PEX2 TMEM216 BNIP1 ISCA2 LOC400756 MCEE ASAP2 NPCDR1 HNRNPC MAT2B TMEM165 OSTC TTC32 IFT25 LOC100130691
TMEM116 KIF19 CKS2 RPS7 GEM RAD54B NOC3L OSTCP2 PIK3C2A LOC100289060 C18orf54 PIBF1 E2F5 POLE2 CRLS1 PPP4R3B PPWD1 SOAT1 LOC100132831 SULT1C4 CREB5 ETAA1 DNAJC25-GNG10 GATAD1 CAAP1
PDCD10 UBE2NL RIOK2 CDIN1 APOBEC4 NRAS ETFRF1 ZNF717 BBIP1 PDGFD MTARC1 TSEN34 SDHAF3 PTK7 TMBIM4 PHIP SPTSSA TSPAN31 TEKT4 SLC30A6 PEX11G ERH CCL21 USP46-DT XRCC4
AGGF1 PDP2 GCA SMIM30 REST TEX30 CWF19L2 TMEM217 EVA1C PMAIP1 CENPK EED ZGRF1 LINC01233 GMPS SUV39H2 HAT1 TMEM186 DPM1 DPH3P1 MANEA ZNF184 RAB3GAP2 NT5C BIRC2
C22orf15 ARPP19 LSM8 TNFRSF19 RLN1 COQ5 ITGB3BP FABP5 USP1 YTHDF3 JAM3 SMARCA5 CDC14A LOC729915 MCL1 STK3 CNPY4 C5orf15 SPAG16 CHAC2 CKAP2 DNAJC1 DOCK11 TEX9 TMEM223
DUSP10 POLI COA5 OSTCP1 ZBED8 PKN3 FBXO8 PI4K2B NIPSNAP2 COA1 RPF1 KICS2 GIN1 SLC2A8 USP16 DNMBP MYCBP BTBD19 CKAP4 CDK1 ASB3 RAB5IF MRPL17 CNKSR1 SLC35F5
LACTB2 LARP4 GTF3C3 COMMD10 PUDP FGF14-AS2 S1PR3 NUDT12 DNAI1 POFUT3 FAM74A1 FAM111A NEUROD4 FBXO32 SPA17 RIBC2 TMEM267 IMMP2L LBR IL17RC RIT1 LIPG TIPIN FSTL1 ITGAE
TMEM273 TRIM59 DBF4B MIX23 L3HYPDH GATM CLN5 ZNF451 CIMIP2C ZDHHC15 LINC00977 SBNO2 ZNF22 WDR49 NSMCE2 GLB1L CMKLR2 GULP1 LRR1 SMC2 CHCT1 GLO1 FKBP14 FAM86C2P IFT74
SAXO5 SLC16A9 RPA2 FADS1 ZNF816 BBS10 MASTL MKS1 PNRC2 LZTFL1 ADK ADGRA3 LAPTM4B STARD7 MAIP1 TMEM126B RTRAF HES1 EMG1 MRPL19 INTU GPC4 DNPH1 HELLS BRCA2
OR8B8 C5 SRI XPOT RAN PNP ABHD3 METTL15 CBFB KIF13A SERPINA10 BMP10 SCARA3 LOC728819 ZNF572 FABP5P3 LARP7 PAICS LRRC17 FAM182A CD2AP NUDT7 STIL ATP11B MED11
DIAPH2 NUDCD2 DHX40 CFAP300 H2BC12 TMEM231 NOTCH2NLA YAE1 HERC6 PRDX4 TEX26 PCGF6 LOC100270746 TMEM14C TMX1 ENPP3 OIP5 SDC4 MRPS28 SELENOK PCGF5 GPR180 ECHDC2 LRCOL1 NAXE
RMI2 E2F7 LTBP1 OR7G1 DCAF13 ZBTB33 FOXJ1 SHROOM3 AGTRAP HAUS1 TTPA DAD1 NMRK2 DNAJC15 LIN9 RAD51AP1 PIGY HNMT SORD NUP37 PABIR3 MTTP TTR GMFB MSRB1
TSPAN6 CCT6B RIDA CKS1BP6 H2AZ1 LAMTOR5 CFAP70 TAF7L BATF2 GYS2 NFYB TMEM179B VAMP3 ELF4 MCUB ZNF80 SEPSECS CTDSP1 VPS37B SLC13A1 NUP35 OR7E24 RARRES1 WBP4 H4C8
PRPS1L1 PMS1 UNC50 DHRS4 SFRP1 DNAJC19 FAM91A1 ZSCAN10 SPAG6 ACP3 RLIG1 UNC5CL NXT2 ITGAV HEATR5A DMC1 CCDC13 PODN MEPCE C4orf46 PRKAG1 PLD2 MOCOS QTRT2 CRYZ
SAR1B TSEN15 SAP30 TMEM107 NIFK RIPOR3 MLH1 EEF1AKMT1 CRKL CIAO2A UNC119B LRRK1 RLN2 FKBP3 NOTCH1 TXNDC12 ZNF772 CCDC170 HMGCL BBS2 DSC3 RNA28S5 XRCC2 ZNF519 H4C2
ZNF620 S1PR1 RCN2 MINDY2 MCM6 PLAT TMEM67 PTCD3 ARL1 P3H2 TSC22D2 PCBD2 SHMT1 RGR CCR3 COL9A1 IMMP1L LRIG3 ELMOD2 ECRG4 LOC440181 FAHD2A PLK4 ADCY7 LPAR4
RAD21 IFI44 WDHD1 MCM5 HSDL2 BBX OMA1 EIF2S1 CDON ICE2 CCNF CLEC2D LOC389895 CCDC74A NAT1 GGACT KRCC1 S100PBP BRIX1 CHST3 COL4A5 CNMD CLNS1A C8orf76 NUFIP2
NR1H3 IER3IP1 STOX1 LOC649330 PAXIP1 GALNT5 CA3 ING3 MKKS MIS12 CCN1 ZIK1 DHFR MRPL15 CNTLN MORN1 TRMT10B DEUP1 CARNMT1 SMC5 MXD3 MED31 KRTAP25-1 DNAH11 OR10A4
SPRED1 ALG5 PIH1D2 FAM13A RRP8 IKBIP PIGF DDX60 GMNN MAPK1IP1L EYA3 GSTO1 MTREX OPN3 CMTR2 ZSCAN5A AJUBA DUT ERF DDIAS PPIL3 FOXM1 SNRPEP4 ARHGAP5 CENPQ
ITGA2 ZNF624 MFSD8 DNAAF3 DEPDC4 ENKUR TMEM218 SFR1 WDR76 POM121L9P PKD2 GNG10 NEK2 WDFY3-AS2 BARD1 CTSF ZDHHC12 TRDMT1 NAP1L1 MOB3B PSENEN NKAP BBS4 MAT2A CEP41
SFT2D1 H4C1 AZIN2 TRAF3IP2-AS1 DNAJC10 DAG1 DCPH1 DRC8 TGM6 RNFT1 CENPI SPMIP6 NKAIN3 INTS14 TBL1XR1 PSPH IVD CLXN CHD1L MAGOHB SLC2A4RG MBNL3 CTSL3P PLEKHA7 CELSR1
ST8SIA1 VOPP1 MSRB3 LRRC58 LDLRAP1 TAGLN2 TMED5 TPPP2 GNPDA1 SELENOP AAMDC TMEM9 SERTAD3 CASP7 STK17B PTPRZ1 EGF RBBP9 TUBD1 ANKRD18DP SEC11A TST DNAJC9 CYB5R5 RFX4
BCKDHB OARD1 OAT ALYREF NDC1 CTNNAL1 SPDL1 IRAK3 CCDC28A TOB1 PRKCQ-AS1 IRAK1BP1 ALG8 ZW10 MOB1B ZNF235 PDE6B PER3 HAUS5 SNAPC1 HMGN3 C6orf120 SGO1 VANGL1 FAIM
PSMA6 COMMD8 SRBD1 ACCS CEP43 CENPC IQCC MRPL14 GPBP1 H4C4 SKA1 ATRAID SASS6 TCEAL9 CHEK2 PAIP2 MGME1 BAG4 NUP210 GTPBP10 ARL13B SLC2A12 NEMP2 CDC14C CCDC88B
GPATCH2L THNSL2 LRP2BP ARSL LEPROT MIS18A SOX21 CACNG6 N4BP2L2 ERCC6L TNIP2 FBXW8 AASDH SOX6 ZDHHC1 IL33 PIF1 NOTCH2 LSM5 ALG1 TFPI2 PIR WDR19 TRIM24 POC1B
CPSF2 RPGR NDUFB3 NRF1 CCNT2 BDH2 DLEU1 RBX1 KCNJ13 LRRC71 GNG12 TMTC4 POLR2H POGLUT1 MPLKIP STAT1 CEP152 CC2D2A LAMA3 CMC1 LOC439933 ZNF670 RSPH3 DENND4C ZNF274
FDX1 RPEL1 CBR1 SUV39H1 APH1B SNX6 VPS54 NUP54 USP28 KNTC1 CCDC74B PTH2R MYL6 GLT8D1 SLC2A10 CLTRN COL11A1 ZSCAN31 DSN1 FGFBP3 XAGE3 TTK AK7 QKI MMS22L
CLHC1 RILPL2 TIMM8B APPBP2 TMEM132D NEDD1 KPLCE ERAP1 CDH23 TFAMP1 LACTBL1 GRAMD1C KRABD1 KLHL10 FUNDC1 PSMA3 DNAAF6 KRT10-AS1 EEPD1 LOC389831 ABCC4 SLC38A6 BNIP2 BTN2A3P NUP62CL
SAP30L B3GALNT2 TMEM14B TMEM243 APBB2 FMO4 TRAPPC2B TTC8 HSPA4L TFAM STOM TRMT5 POLR2M APOBEC3D DBF4 GPR39 FADD NR5A1 VEPH1 POLD3 LIPT2 ZNF24 MRPL11 NUP107 TFAP2C
NAE1 MCM3 ZHX3 SFT2D3 EAF2 C1orf174 ADNP2 FMO5 FZD8 DEK TRAPPC13 SLC25A20 TBC1D2B MICU2 IFI27L2 PLAG1 RP2 METTL14 MICA CDC23 MBNL2 STX10 DZIP1L SUMF1 LOC285074
CDCA2 LINC00339 TIFA TBC1D1 SLC4A8 ORC6 TRIM4 INTS8 IRAK4 ERLIN1 MNS1 UBE2T PSMB8 OR7E156P TPD52L2 LOC643387 ADGRV1 RHOQ KCNN3 CASP1 TMEM98 CALML4 PHF11 PALS1 TRIP6
MRC2 NUP155 ZNF805 TRMT112 NOX4 CCNG1 ODAD2 TOR1AIP2 ERAP2 JADE1 ZSCAN30 SNRPD3 EGLN3 NPEPL1 WIPF3 H2BC15 FABP1 MIR924HG ABCC6 SMC6 FAM111B RFC5 MYNN IFT56 ZNF845
DPH6 RFX5 RNASE4 PIH1D1 ROR1 TTC12 PLIN2 IFT70A MAK SLC25A37 PDK4 AXL TAP1 EP400P1 MUTYH TEAD4 MCM4 DCDC1 SPART MGARP DNAI7 JKAMP GPC6 P3H4 DPY19L4
CASP6 PACSIN3 APOBEC3B PIM1 TRMT11 MRPL58 FANCM SEPHS1 MPDZ UTP15 ALG1L1P FANCD2 CIB1 DNALI1 ZFYVE16 DMXL1 SEC22B PPAT RPS6KB1 ABT1 RPP14 NUFIP1 NME8 VIM NUP133
ZNF511 DARS1 RNF130 YIPF6 DTYMK NUP58 ZKSCAN2 PBK CFLAR RPP30 CDKN3 PRXL2C ZFP36L1 DIAPH3 LOC653653 TMEM230 GAB1 ZNF256 WDR73 THYN1 FBXO5 H1-3 OR7E36P RNF121 BMS1P2
CPSF4 CARD8 LTBP3 HNRNPCL1 PLOD2 BCL2L1 TRIM21 RMDN1 IGF2BP1 CYP7B1 CTSV BKGD CNN3 ECT2 CMTM3 C2orf68 EEF1D SARNP CKS1B SAXO2 MND1 AEBP2 YAP1 KIF18B ERI1
SEM1 SOX2 ERMP1 MON2 PAFAH1B2 TXNDC2 RPAP3 TMCO1 MTARC2 GLI3 KATNA1 CCNE2 RAB36 USP12 EEF1AKMT3 TYW3 HMMR GPX7 API5 CCDC141 IFT80 TCTN3 IQGAP2 RBIS CDC25A
PTPMT1 CTDSP2 OTOS GINS4 CAT ADAM17 TMEM47 TACO1 ZNF132 EMC3-AS1 TTC4 CD59 PDCL3 MBD2 TMEM123 SEC22A TMEM168 RGL2 CEPT1 BST1 ZBBX TGDS AK2 GCLM TCTN1
SEPTIN2 SRD5A2 ZNF20 SLAMF1 ZMYM1 DRAM2 MRPS22 ARL6IP6 SDC2 EFHC2 TGIF1 CCDC190 VCL KCNU1 DEPDC1 MTMR11 CENPN ZCCHC9 PCLAF MSH6 SPICE1 MAGOH ZC3H12C MLC1 SLC47A2
LINC02901 PRDM16-DT CYBRD1 CLIC1 APEX2 PALLD PEA15 DDAH1 SAMD13 CETN1 BTG3 SERPINA3 PPT1 ASL TPRA1 BRCA1 PUS7 TEKT1 CCDC88C SPATA24 LPIN3 ASAP1-IT1 PLCE1 KIF20B HERC5
LRRC3B PRIM2 APIP JPT2 EBLN2 WDR35 FPGT TRMO PDLIM2 MKLN1 ZMYM5 ZNF37A TLR3 DPY30 DNAI4 CHEK2P2 TRAPPC6A DDIT4 NHLRC3 TRIM9 CALHM2 FABP12 BRD7P3 ACP1 EFNA4
UQCC3 CYREN LOXL4 ZNF257 SYNE2 ZNF559 PLIN3 MAST4 HEG1 MRPS14 PIGM C11orf16 PHF19 ILK CREB1 TMBIM6 NSMCE4A TMPRSS5 PLEKHG1 SKA3 SOX9 FUT8 DIPK1C ANKFN1 LOC79999
MAMDC2 PAG1 PHLDB2 NCAPH2 QPRT RO60 TTLL9 ECHDC1 DNAH14 COMMD4 SSBP1 ZC2HC1C SERF2 MINDY1 TP53I13 EN1 RPP25L STON1 ACOT9 AGPAT5 CTSL BCL7C ARRDC3 RBBP4 SNAPIN
CIMAP1B C15orf40 EXOSC9 ATP6V0E1 METTL23 TMA16 VMA21 H2BC11 CFAP144 CENPE TEX15 HYDIN TREM1 SLC40A1 ARHGAP19 KRT7 C1orf87 RFC1 MOB4 RFC2 ITGB5 UROD MRM2 PSMA4 PMF1
SUCO MYCNOS LOC646890 PSAT1 RAD1 RPL34-DT SELENOH TMEM18 PPP1R35 GPR108 SNCAIP SNRPD1 FBXO17 FAM74A4 RAB32 KRT71 TMEM132B TRA2B MAD2L1 CRYAA PARD3B RBBP8 P4HA1 KHNYN PGGT1B
IFT38 FNDC1 GPSM2 TMEM42 HMGN2P15 GALK1 DHRSX RBM27 SCYL3 ZNF287 PCNA AMT DEPDC1B XKR5 ATAD2 PABPC4L GCSH GSTK1 CTSLP6 HLCS CAPZA1 STK39 FAM53C OSCP1 ACSM3
TTF2 ID4 MGC72080 CDCA5 NHLRC2 SGO2 MOB1A ITGB1 KBTBD12 RNF26 PHLPP1 FNDC3B OTUD7B LINC00687 AGBL2 CRISPLD1 IQCB1 RRM1 FZD6 ACTR3BP2 CES3 PURB KYAT3 DTWD1 SLC9B1P1
GUSBP3 CNGA3 ZDHHC4 WSCD1 C19orf48P ADHFE1 PDCD4 CRYL1 CD72 SKA2 ANAPC16 DDO CTH WARS2 SLC37A4 MIR9-1HG AZIN1 SALL1 VCAM1 CETN3 IFT46 PLCH1 E2F8 TMEM170A TBXT
HSPA13 KNL1 AGA SPRTN FAM117A KIF18A ECI1 LRATD2 IL7 CERS5 CBY1 RPS3A RFXANK CDCA3 AKR7A3 CCDC102A TOMM6 CREM KCNE4 WEE1 THUMPD2 PNPT1 MIF4GD GPX8 SERTAD1
PDPN HMGN2P46 RDM1 TCF7L1 MFAP4 ANXA2P1 DHX32 NIF3L1 GALNT4 ALG14 DLGAP5 SNX13 LOC341378 SPOUT1 BTC LRRC23 COX14 SACM1L SOX9-AS1 OR1D5 COMT SNORD22 OR2A20P TNFRSF12A CAPS
LDLR MRPL57 AP3B1 COL4A6 ASXL2 NUAK2 KPNA2 ANP32E SNX3 NSUN7 FKBP10 ZFX ZNF561 UFSP2 RANBP3L NEMP1 CDCA4 INHBB PHKA1 CHEK1 IMPACT PON2 SNX29 TEKT4P2 ZNF260
CNTFR DRC10 HMGB1 TYMS HMGB2 RHEB FIRRM AKR7A2P1 TMEM220 HDDC3 PLVAP LRRC46 CDT1 HADH RECQL NEK3 DCP1B ACP6 MTA3 ATG4C CMTM6 PARL TKTL1 AHCY FAXDC2
KIAA1328 DELE1 POGLUT2 RRM2 ABCD4 OR2Z1 GRXCR1 ACAD11 TLK2 LRGUK DYNC2H1 SPOPL LRRCC1 TYMSOS SLC26A7 GLIS3 GBP3 MTHFD1 UCP1 MORC4 CGRRF1 DLG1 RBM39 MSI2 SLC41A1
NR2E1 GYPC H1-5 GLRX3 ZNF614 ANG SPAG8 ZNF474 GEN1 ZBTB10 ACBD7 ABCB10 CHAF1B TBL2 MESD ENOSF1 AQP8 SERP1 ADAM15 ZNF395 CCNB1 YES1 SLC9B1 NEK7 GNG11
CRBN WDR53 TREX1 ACY1 SYPL1 ATP5PF CFAP45 EFEMP2 RFC4 CFAP161 ELOVL2 SPATA13 CLMB CCDC138 URB2 LOC441268 LRRC10B SNX5 CATSPER3 TMEM248 RIF1 TRAM1 GDF5 RSRP1 HOPX
H2AB2 CAPG PPIH TMTC3 MGC70870 PDLIM3 OAF CRNN RNASEH2C POC1A LGALS3 DMRTA2 FAM227B ROCK2 OSGEPL1 ZNF300P1 NUDT9P1 NCAPD3 PRPF40A ASPM POLA1 STXBP3 FUCA2 RPA4 JPH1
MTM1 PARPBP RTKN2 NLRX1 NUSAP1 EPSTI1 SUGT1P1 KIF11 ZNF45 TAF1B HYI LIFR DYRK4 PBXIP1 PTRH2 SLC35B3 NACC2 CLGN HEPH TACC3 HEXA LRRC34 ARL5B CSRP1 CDCA8
MAGT1 AQP6 GNPDA2 NUF2 DAPK3 NDUFS5 ZNF700 MCM9 ABHD15 MTFR2 ANXA2P3 PARVA DYNC2I2 TCP11L2 SLC1A3 ASIP SMC4 SFRP2 CNTRL CFAP299 SP1 CDC20 STAG1 CFAP298 THAP12
DERL3 SCARNA17 CEP128 C8orf88 PEX19 GP9 XYLT1 ARID2 H2BC21 CCDC121 H2AX SLC9D1 MRPL9 ASAP3 ZNF266 EXOSC8 LXN ZNF560 PRKD3 SMIM20 TOB2 HMGA2 TICRR CENPM HOATZ
SLC35A3 ELOVL1 MYOZ1 BMPR1B CEACAM22P PPARA DCLRE1C PHF10 ZNF84 MELK EXPH5 NUDT21 NRG1 FOLH1B CD69 TLCD3A XPO1 PRKD1 WASHC4 BCL2L13 PNRC1 TM2D1 CLDND1 TTC23 GGT1
IKBKB KIFBP ATP23 MYO10 AIDA RCL1 ERBB2 PEX7 FILIP1 MARCKS TMEM41A PLOD1 WDR89 SGMS2 GLYCTK TTC29 HMGN2 BLTP3B NHSL2 SNIP1 RNASEH2B CENPA XRCC5 TMA7 IFI6
AMMECR1 TTLL5 SNX17 CLDND2 CA13 KTN1 MOXD1 PSME1 IFT43 ACAA2 IFIH1 CYP39A1 TMEM68 FBXO43 RCN1 GOLPH3L

Gene set: VZ in medial temporal-occipital cortex
